Disease: typical urticaria pigmentosa
Species: Homo sapiens
Database: GenCC gene-disease validity submissions
Identifier: MONDO:0015554

Genes (1):
- KIT (KIT proto-oncogene, receptor tyrosine kinase): supportive (autosomal dominant, Orphanet) PMID:11505412
